Disease: focal segmental glomerulosclerosis 9
Species: Homo sapiens
Database: Rat Genome Database disease ontology annotations
Description: A focal segmental glomerulosclerosis that has material basis in an autosomal recessive mutation of the CRB2 gene on chromosome 9q33.3.
Identifier: DOID:0111134
Synonyms: FSGS9
Parent terms: is a autosomal recessive disease; is a focal segmental glomerulosclerosis
Evidence codes: IAGP association of genotype and phenotype

Genes annotated directly (2):
- CRB2 (crumbs cell polarity complex component 2): IAGP from ClinVar; IAGP from OMIM; IAGP from ClinVar PMID:15851977; 3 more
- DDX41 (DEAD-box helicase 41): IAGP from ClinVar PMID:25741868
